negative regulation of cell projection organization
Mus musculus, Gene Ontology annotations

Any process that stops, prevents, or reduces the frequency, rate or extent of a process involved in the formation, arrangement of constituent parts, or disassembly of cell projections.

Identifier: GO:0031345
Synonyms: down regulation of cell projection organization; down-regulation of cell projection organization; downregulation of cell projection organization; negative regulation of cell projection organisation
Parent terms: is a regulation of cell projection organization; is a negative regulation of cellular component organization
Regulates: negatively regulates cell projection organization
Child terms with annotated genes: negative regulation of neuron projection development (165); negative regulation of dendrite morphogenesis (12); negative regulation of plasma membrane bounded cell projection assembly (46); negative regulation of neuron projection arborization (1); negative regulation of lamellipodium organization (8); negative regulation of dendritic spine maintenance (7)
Aspect: biological process
Evidence codes: IDA direct assay; IEA electronic annotation; ISO sequence orthology

Genes annotated directly (5):
- Glce (glucuronyl C5-epimerase): involved in, ISO; IEA
- Itga3 (integrin alpha 3): involved in, ISO
- Itgb1 (integrin beta 1 (fibronectin receptor beta)): involved in, ISO
- Ptprf (protein tyrosine phosphatase receptor type F): involved in, ISO
- Spry2 (sprouty RTK signaling antagonist 2): involved in, IDA (occurs in cardiocyte) PMID:18508928

Further genes annotated to more specific terms (225):
Abi3, Acp4, Actr3, Adam17, Adcy6, Akt1, Amigo3, Anp32a, Apoe, App, Arf6, Arhgap24, Arhgap4, Arhgap44, Arhgef2, Arpin, B2m, Bag5, Bcl11a, Carm1, Cbfa2t2, Ccl21a, Ccp110, Ccr5, Cd38,
Cdh1, Cdk10, Cdk5, Cdkl3, Cep128, Cep97, Cers2, Cfl1, Cib1, Cit, Coro1b, Crmp1, Cspg4, Cyth2, D130043K22Rik, Dab1, Dab2, Dennd5a, Dguok, Diaph1, Diaph2, Dip2b, Dkk1, Dnm2, Dnm3,
Dpysl3, Dpysl5, Draxin, Dtnbp1, Dync1i2, Efemp1, Efna1, Efnb2, Efnb3, Epha3, Epha4, Epha7, Ephb2, Evi5l, Evl, Fat3, Fgf13, Fignl2, Fkbp4, Flna, Fstl4, Fyn, Gak, Gdi1, Gdi2,
Gfap, Gfi1, Gorasp1, Grin2b, Grin3a, Grm5, Gsk3a, Gsk3b, H2-D1, H2-K1, Hdac2, Hdac6, Hes1, Hrg, Id1, Ifrd1, Il15ra, Inpp5f, Inpp5j, Inppl1, Itm2c, Kank1, Katna1, Kif24, Kremen1,
Lgals1, Lima1, Limk2, Lpar1, Lrig2, Lrp1, Lrp4, Lrrk2, Luzp1, Mag, Mak, Map2, Map4k4, Marchf7, Mbp, Mdm2, Mgarp, Minar1, Mphosph9, Mt3, Mylip, Neo1, Neu4, Nfatc4, Ngef,
Ngfr, Nlgn1, Nlgn3, Nr2f1, Nrp1, Nrxn1, Ntm, Ntn1, Odf2l, Pafah1b1, Paqr3, Pfn2, Plxna3, Plxnb3, Pmp22, Ppp3ca, Prag1, Prkcd, Prkcsh, Prnp, Psen1, Pten, Ptk2, Ptpn1, Ptpn9,
Ptprg, Ptprs, Ptprz1, Rab10, Rab29, Rab3ip, Rap1gap, Rap1gap2, Rapgef2, Rbpj, Rgma, Rhoa, Rit2, Rnf6, Rtca, Rtn4, Rtn4r, Rtn4rl1, Rtn4rl2, Rufy3, Runx1t1, Ryk, Sema3a, Sema3f, Sema3g,
Sema4f, Sema5a, Sema6c, Sema6d, Sez6, Slit1, Slit2, Snapin, Spart, Spock1, Spry3, Stap1, Stmn2, Stmn3, Stx1b, Syngap1, Tacstd2, Tbc1d30, Tbc1d7, Tbx6, Tchp, Tesk1, Thoc2, Thy1, Tlx2,
Tnr, Trak2, Trim32, Trim46, Trpc5, Trpc6, Trpv1, Trpv4, Tsc1, Tsc2, Tsku, Ube3a, Ulk1, Ulk2, Usp9x, Vim, Wdr44, Wnt3, Wnt3a, Wnt5a, Xylt1, Yap1, Ywhah, Zfp296, Zfp365
